# ARID5B (AT-rich interaction domain 5B)

Organism: Homo sapiens
Source: ChEA3 tissue library, adipose
Content: genes co-expressed with the factor in samples of this tissue

Co-expressed genes (300):
HIVEP1, RP11-254B13.4, FOXO3, CNKSR3, RPS20P22, ZNF460, ZNF407, FOSL2, RLIMP1, JMJD1C, ETF1P2, ZFP36, LETM2, PPP1R15B, PER2, FOSB, ADAMTS4, VPS13B, CYP3A5, RP11-380G5.3, ALMS1, SLED1, RP11-174O3.3, ARHGAP26, TIPARP,
MARK2P8, PRDX3P4, MAPK6P3, GS1-115G20.2, AGO3, ATXN7, CEP350, TREH, RP11-16E23.4, AC016549.1, KAT6A, FCAR, RP1-76C18.1, ASB3, HIVEP2, AC009060.1, HTN1, KLF3P1, PRRC2C, RP11-274B21.1, CHD1, PATE4, AFG2A, CLASP1, RP11-925D8.3,
TNRC6B, EGR1, SOD2, RP5-916O11.3, RP11-484L7.2, RP11-44D5.1, ANKLE2, CYP20A1, RPL21P23, SFT2D2, ZNF37A, NF1, DUSP1, RPL3P6, REL, ZNF562, PRDM1, RP11-397P13.6, RANBP2, OR52U1P, ADAMTS9, BDP1, PCDHGA6, BNC2, CPLANE1,
RPL12P31, SHISA9, RPS16P5, ADAMTS1, VMP1, CAP2P1, CSRNP1, RP11-571F15.2, UBE2CP3, PDZD8, ASH1L, CHD6, TRIB1, MYC, ERC1, DENND2C, MBD5, ZC3H11D, ATP10B, CTCFL, RDH16, TBC1D32, C4BPB, AP4S1, TVP23CP1,
RP11-274J7.3, CFAP251, ABI2, DPY19L2P2, TFPI, DST, LCLAT1, LRRTM4, AFF4, ZNF81, KLF7, RASEF, ZBED6, ZNF660, LPP, RBMS1P1, SLC25A25, RP11-216N14.7, SPEN, ZNF609, KMT2C, ZFHX4, OR52N1, MED13, CDKL5,
LONRF2, EBLN2, GOLGB1, TMEM236, USF3, KMT2A, ZNF141, MGA, HELB, PGM5P2, SOCS3, FBXL20, ANKRD17, AC018463.4, GAB1, CYP51A1P3, UBR4, CCDC144A, FAM193A, AL136097.1, GSTO2, NFKBIZ, MTATP6P11, RP11-8L18.2, ERCC6L2,
SRFBP1, RPAP2, CCDC30, MCL1, HOOK3, RPL4P6, AC008072.1, ATP5MFP6, KDM5A, RP11-403D15.1, ZNF814, MACF1, AC003080.4, BPTF, DLC1, C2orf81, KIAA1328, CNOT4, RPS20P15, PHF3, ZNF800, ZNF713, TET2, AAK1, WDFY3,
NEDD4, RP11-10O17.1, SMG1P4, AKAP12, SPINK9, MYCBP2, DNAH7, WDR72, BRD10, TUT4, BACH1, NOPCHAP1, AKAP13, LIPG, KCNJ14, IL1RAP, RP11-536C10.3, RAPGEF6, EFCAB6, VPS13D, ACKR2, RP11-486B10.4, NCOA7, RP11-455G16.1, CLIP1,
APOL4, TCAF2, GCNT7, GPRC5A, TSC22D2, PDE6A, CDK4P1, RPS6KA5, PXYLP1, PEAK1, MDN1, ZNF782, XRCC2, KYNU, EML6, FAM228B, SSTR2, DDX18P5, MAP3K13, BCAS4, CCDC169, ZNF394, AKAP9, PNRC1, ZNF484,
CCDC144BP, TAS2R63P, ADGRF1, CBLB, ALG11, RP11-86K22.1, BTG2, QTRT2, ZFP42, CEBPD, TAS2R43, FAM227A, TOR1AIP2, RFX2, CYB5R5, AC092881.1, TEX9, BIRC6, HELZ, GYG2P1, TRMT9B, CCDC122, GADL1, MTRFR, RGPD5,
SLC2A3, AC002543.2, APC, BTBD18, HYAL4, RP11-9J18.1, CTD-2036J7.1, ZNF426, RAB3IP, CREBBP, DPRXP1, KNOP1P2, TET1, OTUD4, ACSM2A, OFD1P17, PCDHGA8, ZNF264, AL590235.1, BOD1L1, USP8, NFATC2, SIK1, KIAA0825, C11orf91,
AC010240.2, OR52N5, OLA1P3, SPATA31G1, NCMAP, SMG1P3, TP53BP2, SSBP2, ITPR1, CTD-2521M24.4, PCM1, MIPOL1, RP11-288K12.1, ZNF121, AC073333.1, PGAP1, AC096921.2, ZFPM2, FBXL18, TPR, FMN1, TAF4B, ZC3H12C, ANKRD36BP2, PLK3
